GO term: manganese ion transport
Species: Gallus gallus
Database: Gene Ontology annotations
Description: The directed movement of manganese (Mn) ions into, out of or within a cell, or between cells, by means of some agent such as a transporter or pore.
Identifier: GO:0006828
Parent terms: is a transition metal ion transport
Child terms with annotated genes: manganese ion transmembrane transport (8)
Aspect: biological process
Evidence codes: IBA biological aspect of ancestor; IEA electronic annotation; ISS sequence or structural similarity

Genes annotated directly (7):
- SLC11A2 (solute carrier family 11 member 2): involved in, IBA; IEA
- TMEM165 (transmembrane protein 165): involved in, IEA
- ATP2C2 (ATPase secretory pathway Ca2+ transporting 2): involved in, IBA
- SLC30A10 (solute carrier family 30 member 10): involved in, IBA; IEA
- SLC41A2 (solute carrier family 41 member 2): involved in, IEA; ISS
- SLC11A1 (solute carrier family 11 member 1): involved in, ISS; IBA
- ATP2C1 (ATPase secretory pathway Ca2+ transporting 1): involved in, IBA

Further genes annotated to more specific terms (2):
SLC39A8, TRPM2
